GOBP_POLYAMINE_TRANSMEMBRANE_TRANSPORT
Mus musculus, MSigDB 2026.2.Mm, GO biological process

polyamine transmembrane transport

Exact source: GO:1902047

Members (15):
- Slc22a1 (solute carrier family 22 (organic cation transporter), member 1)
- Atp13a4 (ATPase type 13A4)
- Oaz3 (ornithine decarboxylase antizyme 3)
- Azin2 (antizyme inhibitor 2)
- Slc22a3 (solute carrier family 22 (organic cation transporter), member 3)
- Pou2f2 (POU domain, class 2, transcription factor 2)
- Atp13a3 (ATPase type 13A3)
- Atp13a2 (ATPase type 13A2)
- Slc22a16 (solute carrier family 22 (organic cation transporter), member 16)
- Slc18b1 (solute carrier family 18, subfamily B, member 1)
- Oaz2 (ornithine decarboxylase antizyme 2)
- Oaz1 (ornithine decarboxylase antizyme 1)
- Atp13a5 (ATPase type 13A5)
- Slc45a4 (solute carrier family 45, member 4)
- Azin1 (antizyme inhibitor 1)
